GO0042102 positive regulation of t cell proliferation
Homo sapiens, miEAA, miRWalk GO mature

microRNAs (57):
- hsa-miR-365a-3p
- hsa-let-7e-5p
- hsa-miR-126-3p
- hsa-miR-484
- hsa-miR-26b-5p
- hsa-let-7b-5p
- hsa-miR-550a-3p
- hsa-miR-146a-5p
- hsa-miR-16-5p
- hsa-miR-24-3p
- hsa-miR-196a-5p
- hsa-miR-200a-3p
- hsa-miR-92b-3p
- hsa-miR-409-3p
- hsa-miR-128-3p
- hsa-miR-98-5p
- hsa-miR-146b-5p
- hsa-miR-99a-5p
- hsa-miR-155-5p
- hsa-miR-1-3p
- hsa-miR-1260b
- hsa-miR-92a-3p
- hsa-miR-193b-3p
- hsa-miR-148b-3p
- hsa-miR-1296-5p
- hsa-miR-615-3p
- hsa-miR-421
- hsa-miR-328-3p
- hsa-miR-133a-3p
- hsa-miR-23a-3p
- hsa-miR-590-3p
- hsa-miR-29b-3p
- hsa-miR-335-5p
- hsa-miR-125a-5p
- hsa-miR-21-5p
- hsa-miR-7-5p
- hsa-miR-124-3p
- hsa-miR-9-5p
- hsa-miR-221-3p
- hsa-miR-186-5p
- hsa-let-7a-5p
- hsa-miR-204-5p
- hsa-miR-296-3p
- hsa-miR-199b-5p
- hsa-miR-15a-5p
- hsa-miR-34a-5p
- hsa-miR-877-3p
- hsa-miR-26a-5p
- hsa-miR-149-5p
- hsa-miR-192-5p
- hsa-miR-215-5p
- hsa-miR-1301-3p
- hsa-miR-222-3p
- hsa-miR-524-5p
- hsa-miR-15b-5p
- hsa-miR-29a-3p
- hsa-miR-28-5p
